Organism: Homo sapiens
Source: Enrichr library Orphanet Augmented 2021
Set type: genes associated with a disease
Resource: http://www.orphadata.org/

Genes (101):
NOPCHAP1, SECISBP2L, RFTN2, CYP46A1, PLEKHA3, FAM228B, ASB3, CHD9, INO80D, CFAP69, INTU, REV3L, ZC3H6, CACNA1A, FBXO15, NEGR1, ANKRD12, ZNF493, ZNF264, GPR155, HNRNPA1P54, CDKL5, PDE7B, LPP, MYO9A,
RUFY2, AGO3, PHC3, USF3, CCDC122, RORA, FTO, ADAMTSL3, MBD5, CLN5, ST8SIA1, GALNT15, WDPCP, ABCA6, YAF2, N4BP2L2, ZBTB20, ABCC9, ANKRD36, SPATA6L, KPNA5, BAZ2B, ABCA9, VPS13C, ZNF471,
ODF2L, AP000769, FRK, MYLK3, SYNE1, ZSCAN30, TRMT9B, SCRG1, TMEM212, AKAP9, ADAM32, CCDC144A, CYP3A5, B3GALT2, ANGPTL1, TNRC6B, KANSL1L, HOOK3, SCAPER, RPAP2, HMBOX1, ZNF333, MIPOL1, ASPA, SMAD2,
LRRTM2, FBXL20, SLC30A4, KCNB1, POU5F2, CAPS2, MIGA1, BRD10, ATP9B, CREBRF, KLHL24, ASH1L, PPARA, BLTP1, ASTN2, AAK1, MAGI2, CCDC30, KIAA1328, BTBD9, KCNJ6, CCSER2, DIP2C-AS1, ARID5B, CCDC144BP,
ZNF280D

Gene list: Intellectual disability-cataracts-calcified pinnae-myopathy syndrome ORPHA:3042
